Organism: Gallus gallus
Source: Gene Ontology annotations
Aspect: biological process
Evidence codes: IEA electronic annotation; ISS sequence or structural similarity

Genes annotated directly (4):
- BMP6 (bone morphogenetic protein 6): involved in, IEA
- PDE3A (phosphodiesterase 3A): involved in, IEA
- TRPV4 (transient receptor potential cation channel subfamily V member 4): involved in, IEA
- VEGFA (vascular endothelial growth factor A): involved in, ISS

Further genes annotated to more specific terms (3):
- TJP1 (tight junction protein 1)
- TJP2 (tight junction protein 2)
- TJP3 (tight junction protein 3)

GO term: positive regulation of vascular permeability
Any process that increases the extent to which blood vessels can be pervaded by fluid.
Identifier: GO:0043117
Synonyms: up regulation of vascular permeability; up-regulation of vascular permeability; upregulation of vascular permeability
Parent terms: is a regulation of vascular permeability
Child terms with annotated genes: positive regulation of blood-brain barrier permeability (3)
